Organism: Homo sapiens
Source: ChEA3 tissue library, osteoblast
Content: genes co-expressed with the factor in samples of this tissue

Co-expressed genes (300):
IL12RB1, MYH7B, AC010287.1, RP11-270M14.1, CLNK, LAT2, PTCHD1, MED9, CES3, RP11-124D2.7, SPN, KCNC2, SLC52A1, RP11-307A17.2, GDA, PARP15, MUC5B, ASB18, MRLN, GYG2P1, SLC12A3, CCDC198, AGXT, TPSB2, CFAP97D1,
NFAM1, CH17-60O17.11, IGHVII-44-2D, OR4A14P, RP11-221H10.1, CYP3A5, ATAD3C, CFAP54, MOBP, ZNF554, OPRD1, GRAMD2A, SPATS1, TCEAL4P1, MS4A4E, FSIP2, SEC14L4, C4orf36, CTD-2521M24.4, HYAL6P, KB-1562D12.2, RP11-568G20.2, RP11-342M1.7, HELB, RASEF,
RASSF6, RP11-398A8.1, NOS1, HMGB3P18, FUT6, DDX25, PRND, IL10, LILRA2, DNAH17, KIF6, NLRP12, KRT18P1, RP11-188P8.3, RP11-809N15.3, CLEC4M, MRPS36P2, TMEM225, ATP1A4, SLC26A8, CRX, FAM9B, RP11-308D16.2, TMEM212, PADI4,
NCKAP1L, ASTN2, HMGB1P8, DPY19L2P2, SLC24A4, CTD-2022H16.1, MTND4P11, MIPOL1, CYP3A43, ZNF556, SCNN1G, TDRD15, RNF222, SPINK9, DYDC1, ELOCP33, SACK1F, WFDC8, MAST1, KIAA1328, PIGR, AC073333.1, CRIPTO, SLC22A20P, RP13-643D4.1,
LINC02898, FAM241A, SIDT1, ITGAL, NAT8B, E2F3P2, RP11-74M13.4, TRPM8, RP11-586D19.1, LA16C-431H6.6, SLC35E3, TERB1, KPNA5, ZNF169, CYSLTR1, MAP4K1, LRRTM4, SULT1B1, CCDC125, NOS2P3, CHRNB4, NANOG, C2CD3, HRG, TRPM1,
CD209, ACTL11P, ADRA1A, IGLC2, AC009060.1, CTB-167G5.6, RP11-56P9.10, HLA-DQA1, PRDM7, LRRC74B, FRK, CCDC27, CD300LG, DNAH2, IZUMO2, PRRG4, ATP10B, IDO2, VAV1, GSDMA, SLC44A3-AS1, RP11-804M7.1, SMIM31, PTK6, RP1-76C18.1,
EPHA10, RPL21P122, TATDN2P1, GULOP, RP11-234P3.4, SPP2, RHEX, CSF3R, PNPLA1, CCL22, PLEKHD1, UBQLN3, AC109344.1, STRC, AMDHD1, TTC6, ACOXL, BEND2, FOXI2, EXD1, RP11-529J17.3, DNAH9, CA5A, DDX39AP1, COL28A1,
ZBTB8B, ADGRD2, WDPCP, UNC80, GPR142, AC090154.1, NWD1, RP11-536C10.3, RP11-719K4.7, MGAT4C, ADGRE2, CD84, CH17-128G5.1, RP11-349A22.3, TAF1L, ZC3H12D, SYT17, CYP17A1, OR51C1, CD163, CD22, ZNF713, HMHB1, CDH7, PCED1CP,
RP4-576H24.2, PGA3, IL40, AHCYP5, RP11-528A10.2, C20orf173, LACTBL1, LA16C-60G3.7, HTN3, A2ML1, CALB1, INGX, CATSPERG, AC092568.1, FAM32BP, RP11-192H23.4, TMPRSS3, HAP1, MOG, IGHV3OR16-13, RPL29P25, KLC3, CEACAM18, ASB11, MUC6,
SLC37A2, RNF223, GH1, ADAD1, RP11-498E11.2, MRPS17P1, CPLX2, CAPN11, SRMP1, SPATA31C1, RP1L1, ZNRF4, SVOP, CDK5P1, FGD2, LHFPL4, ANP32CP, FCAR, CKBP1, SSTR2, NOTCH4, ZIM3, MUC2, KRT18P67, CTB-52I2.3,
KIR2DL4, SNTG1, USP17L22, ZNF831, SGSM1, RP11-402K9.1, CFAP107, RP11-10O17.1, IGLV3-19, TRIM40, CTB-88F18.2, BP-2168N6.1, HM190170.1, NIFKP8, SLC36A2, KCNJ5, KLK10, ATP9B, AC019109.1, RP11-22N12.2, IGKV1OR10-1, HSD17B13, FFAR3, FAM221B, CA15P2,
ACTRT1, CST9L, OR10H2, PRR20A, PRR20B, PRR20D, PRR20E, SALL4P2, GNRHR2, RP11-62G11.1, PRR20C, GAB2, DUX4L17, CR1, IGHVII-20-3, RNASE10, RP11-8P13.1, PGLYRP2, AQP2, DEFB132, KRTAP19-2, RP11-185O21.1, RP11-96J19.4, RP11-983G14.5, SSX8P

Transcription factor: HNF1A (HNF1 homeobox A)
